Organism: Homo sapiens
Source: Enrichr library Jensen COMPARTMENTS
Set type: proteins located in a subcellular compartment
Resource: http://compartments.jensenlab.org/

Genes (28):
TMOD1, CTTN, DEGS1, CFL1, VASP, RAB5A, CAMK2B, ERBB2, ERBB3, NRG1, NLRP2, ARHGAP35, ITGB6, RHOC, IGF1R, ARHGEF2, PTPRF, MARCKS, PPP1R9A, ARF6, GSN, CORO1A, SLA, YKT6, ENAH,
LIMK2, EGF, PLS3

Gene set: Actin cytoskeleton-regulatory complex
